Organism: Rattus norvegicus
Source: Gene Ontology annotations
Aspect: biological process
Evidence codes: ISO sequence orthology

Genes annotated directly (1):
- Bmp4 (bone morphogenetic protein 4): acts upstream of or within, ISO

GO term: bud dilation involved in lung branching
The process in which a bud in the lung increases radially.
Identifier: GO:0060503
Synonyms: bud expansion
Parent terms: is a axis elongation; part of epithelial tube branching involved in lung morphogenesis
